Organism: Bos taurus
Source: Gene Ontology annotations
Aspect: cellular component
Evidence codes: IEA electronic annotation

Genes annotated directly: part of, IEA (8):
- A0ABI0P2G1
- ELAC2 (elaC ribonuclease Z 2)
- HSD17B10 (hydroxysteroid 17-beta dehydrogenase 10)
- RPP14 (ribonuclease P/MRP subunit p14)
- RPP21 (ribonuclease P/MRP subunit p21)
- TRMT10C (tRNA methyltransferase 10C, mitochondrial RNase P subunit)
- TSN (translin)
- TSNAX (translin associated factor X)

Further genes annotated to more specific terms (30):
TSEN34, WDR18, RPP25L, DGCR8, POP5, POP7, RMP64, RPP30, AGO2, PRKRA, DROSHA, Bos taurus (cattle) Nuclear RNase P (ENSBTAG00000044600.2), RMRP, RPP38, Bos taurus (cattle) Nuclear RNase P (ENSBTAG00000044427.2), AGO3, DICER1, Bos taurus (cattle) Nuclear RNase P (ENSBTAG00000045394.3, ENSBTAG00000048405.2), POP4, MDN1, DHX9, RMP24, Bos taurus (cattle) Nuclear RNase P (ENSBTAG00000044337.3), CLP1, Bos taurus (cattle) Nuclear RNase P (ENSBTAG00000063290.1),
TARBP2, RPP40, POP1, LAS1L, RPP25

GO term: endoribonuclease complex
A protein complex which is capable of endoribonuclease activity.
Identifier: GO:1902555
Parent terms: is a endonuclease complex
Child terms with annotated genes: ribonuclease MRP complex (12); tRNA-intron endonuclease complex (2); ribonuclease P complex (18); RISC-loading complex (6); Las1 complex (1); rixosome complex (3); ribonuclease III complex (2)
